Disease: immunodeficiency 31C
Species: Xenopus laevis
Database: Alliance of Genome Resources disease annotations
Description: A primary immunodeficiency disease characterized by onset in infancy or childhood of chronic mucocutaneous candidiasis and increased IFNG activation that has material basis in heterozygous gain of function mutation in the STAT1 gene on chromosome 2q32.2.
Identifier: DOID:0111946
Synonyms: autoimmune enteropathy and endocrinopathy-susceptibility to chronic infections syndrome; autosomal dominant immunodeficiency 31C; CANDF7; familial candidiasis 7; IMD31C
Parent terms: is a autosomal dominant disease; is a chronic mucocutaneous candidiasis; is a primary immunodeficiency disease
Evidence codes: IEA electronic annotation

Associated genes (2):
- stat1.L (signal transducer and activator of transcription 1 L homeolog): implicated via orthology, IEA based on STAT1 (Hsa)
- stat1.S (signal transducer and activator of transcription 1 S homeolog): implicated via orthology, IEA based on STAT1 (Hsa)
